Curated Gene Ontology annotations of one organism
Evidence codes: IC inferred by curator; IDA direct assay; IEP expression pattern

aggregation of unicellular organisms (biological process, GO:0098630)
- A0A0G2UGT2 (D-galactose-binding lectin): involved in, IDA PMID:26802895

defense response to Gram-positive bacterium (biological process, GO:0050830)
- A0A0G2UGT2: involved in, IDA PMID:31905927

defense response to fungus (biological process, GO:0050832)
- A0A0G2UGT2: involved in, IDA PMID:26802895

detection of bacterium (biological process, GO:0016045)
- A0A0G2UGT2: involved in, IDA PMID:31905927

erythrocyte aggregation (biological process, GO:0034117)
- A0A0G2UGT2: involved in, IDA PMID:30292806

innate immune response (biological process, GO:0045087)
- A0A0G2UGT2: involved in, IC PMID:26802895; involved in, IC PMID:31905927

protein homooligomerization (biological process, GO:0051260)
- A0A0G2UGT2: involved in, IDA PMID:30292806

response to Gram-negative bacterium (biological process, GO:0140460)
- A0A0G2UGT2: involved in, IEP PMID:26802895

galactose binding (molecular function, GO:0005534)
- A0A0G2UGT2: enables, IDA PMID:26802895

peptidoglycan binding (molecular function, GO:0042834)
- A0A0G2UGT2: enables, IDA PMID:31905927

Organism: Mytilus trossulus
